Organism: Macaca mulatta
Source: Gene Ontology annotations
Aspect: molecular function
Evidence codes: IBA biological aspect of ancestor; IEA electronic annotation

Genes annotated directly (2):
- BPNT1 (3'(2'), 5'-bisphosphate nucleotidase 1): enables, IEA
- INPP1 (inositol polyphosphate-1-phosphatase): enables, IEA; IBA

GO term: inositol-1,4-bisphosphate 1-phosphatase activity
Catalysis of the reaction: 1D-myo-inositol 1,4-bisphosphate + H2O = 1D-myo-inositol 4-phosphate + phosphate.
Identifier: GO:0004441
Parent terms: is a inositol bisphosphate phosphatase activity
